# PD117391

Organism: Homo sapiens
Source: Probes & Drugs

Targets (11):
- HDAC1 (histone deacetylase 1): cellular pActivity 8.19
- HDAC10 (histone deacetylase 10): cellular pActivity 8.19
- HDAC11 (histone deacetylase 11): cellular pActivity 8.19
- HDAC2 (histone deacetylase 2): cellular pActivity 8.19
- HDAC3 (histone deacetylase 3): cellular pActivity 8.19
- HDAC4 (histone deacetylase 4): cellular pActivity 8.19
- HDAC5 (histone deacetylase 5): cellular pActivity 8.19
- HDAC6 (histone deacetylase 6): cellular pActivity 8.19
- HDAC7 (histone deacetylase 7): cellular pActivity 8.19
- HDAC8 (histone deacetylase 8): cellular pActivity 8.19
- HDAC9 (histone deacetylase 9): cellular pActivity 8.19
